Leri Weill dyschondrosteosis
Homo sapiens, Enrichr library Rare Diseases AutoRIF Gene Lists

Set type: genes associated with a disease
Resource: https://amp.pharm.mssm.edu/geneshot/

Genes (48):
- ACAN (aggrecan)
- ARSL (arylsulfatase L)
- ASL (argininosuccinate lyase)
- ASMT (acetylserotonin O-methyltransferase)
- BMP2 (bone morphogenetic protein 2)
- BMP4 (bone morphogenetic protein 4)
- CCN2 (cellular communication network factor 2)
- CCND2 (cyclin D2)
- COL2A1 (collagen type II alpha 1 chain)
- CYP26A1 (cytochrome P450 family 26 subfamily A member 1)
- CYP26B1 (cytochrome P450 family 26 subfamily B member 1)
- CYP26C1 (cytochrome P450 family 26 subfamily C member 1)
- FGF10 (fibroblast growth factor 10)
- FGFR2 (fibroblast growth factor receptor 2)
- FGFR3 (fibroblast growth factor receptor 3)
- GPR143 (G protein-coupled receptor 143)
- HLA-DPB1 (major histocompatibility complex, class II, DP beta 1)
- IGF1 (insulin like growth factor 1)
- IHH (Indian hedgehog signaling molecule)
- KERA (keratocan)
- KIT (KIT proto-oncogene, receptor tyrosine kinase)
- MAL (mal, T cell differentiation protein (MAL blood group))
- MBP (myelin basic protein)
- NF1 (neurofibromin 1)
- NKX2-5 (NK2 homeobox 5)
- NPPB (natriuretic peptide B)
- NPR2 (natriuretic peptide receptor 2)
- PALM (paralemmin)
- PITX2 (paired like homeodomain 2)
- PRRX1 (paired related homeobox 1)
- PTER (phosphotriesterase related)
- RUNX2 (RUNX family transcription factor 2)
- RUNX3 (RUNX family transcription factor 3)
- SHOX (SHOX homeobox)
- SHOX2 (SHOX homeobox 2)
- SIX2 (SIX homeobox 2)
- SOX2 (SRY-box transcription factor 2)
- SOX3 (SRY-box transcription factor 3)
- SOX5 (SRY-box transcription factor 5)
- SOX6 (SRY-box transcription factor 6)
- SOX9 (SRY-box transcription factor 9)
- SP2 (Sp2 transcription factor)
- SRY (sex determining region Y)
- STS (steroid sulfatase)
- TF (transferrin)
- TG (thyroglobulin)
- TRIO (trio Rho guanine nucleotide exchange factor)
- VCX (variable charge X-linked)
